increased circulating noradrenaline level
Mus musculus, Mouse Genome Informatics, Mammalian Phenotype annotations of single-gene genotypes

greater than the normal blood amount of the hormone secreted by the adrenal medulla and acts as a neurotransmitter in the sympathetic peripheral nervous system and in some tracts of the CNS; noradrenaline is the demethylated biosynthetic precursor of epinephrine

Identifier: MP:0005665
Synonyms: increased circulating norepinephrine level
Parent terms: is a abnormal circulating noradrenaline level; is a increased noradrenaline level; is a increased circulating hormone level

Genes whose perturbation gives this phenotype (9):
- Acvrl1 (activin A receptor, type II-like 1): Acvrl1<tm1Enl>/Acvrl1<+> PMID:26398936
- Aldh7a1 (aldehyde dehydrogenase family 7, member A1): Aldh7a1<tm1d(EUCOMM)Hmgu>/Aldh7a1<tm1d(EUCOMM)Hmgu> PMID:32969477
- Braf (B-Raf proto-oncogene, serine/threonine kinase): Braf<tm1Bbd>/Braf<+> PMID:21383153
- Chga (chromogranin A): Chga<tm1Skmt>/Chga<tm1Skmt> PMID:16007257; Chga<tm1Skmt>/Chga<+> PMID:16007257
- Kl (klotho): Kl<kl>/Kl<kl> PMID:15037532
- Pdc (phosducin): Pdc<tm1Luhe>/Pdc<tm1Luhe> PMID:19959875
- Slc6a2 (solute carrier family 6 (neurotransmitter transporter, noradrenalin), member 2): Slc6a2<tm1.1Mkh>/Slc6a2<+> PMID:23580201
- Vav2 (vav guanine nucleotide exchange factor 2): Vav2<tm1Tnr>/Vav2<tm1Tnr> PMID:17202406
- Vav3 (vav guanine nucleotide exchange factor 3): Vav3<tm1Xrb>/Vav3<tm1Xrb> PMID:16767097
